peptidase activator activity
Homo sapiens, Harmonizome dataset GO Molecular Function Annotations 2015

Increases the activity of a peptidase, any enzyme that catalyzes the hydrolysis peptide bonds. (Gene Ontology, GO_0016504)

Link: http://amigo.geneontology.org/amigo/term/GO:0016504
Set type: molecular function

Genes (37):
- CASP1 (caspase 1)
- PSME1 (proteasome activator subunit 1)
- PINK1 (PTEN induced kinase 1)
- APP (amyloid beta precursor protein)
- RACK1 (receptor for activated C kinase 1)
- MAP3K5 (mitogen-activated protein kinase kinase kinase 5)
- PSME4 (proteasome activator subunit 4)
- BAD (BCL2 associated agonist of cell death)
- NLRP1 (NLR family pyrin domain containing 1)
- BCL2L13 (BCL2 like 13)
- RPS27L (ribosomal protein S27 like)
- CDKN1B (cyclin dependent kinase inhibitor 1B)
- PCOLCE2 (procollagen C-endopeptidase enhancer 2)
- MAL (mal, T cell differentiation protein (MAL blood group))
- PSMD14 (proteasome 26S subunit, non-ATPase 14)
- BEX3 (brain expressed X-linked 3)
- CAV1 (caveolin 1)
- CLPX (caseinolytic mitochondrial matrix peptidase chaperone subunit X)
- EBAG9 (estrogen receptor binding site associated antigen 9)
- ADRM1 (ADRM1 26S proteasome ubiquitin receptor)
- SFRP2 (secreted frizzled related protein 2)
- CTSC (cathepsin C)
- NKX3-1 (NK3 homeobox 1)
- FBLN1 (fibulin 1)
- FN1 (fibronectin 1)
- NOD1 (nucleotide binding oligomerization domain containing 1)
- CASP8AP2 (caspase 8 associated protein 2)
- APAF1 (apoptotic peptidase activating factor 1)
- MMP14 (matrix metallopeptidase 14)
- PSME3 (proteasome activator subunit 3)
- PCOLCE (procollagen C-endopeptidase enhancer)
- PYCARD (PYD and CARD domain containing)
- VCP (valosin containing protein)
- CARD8 (caspase recruitment domain family member 8)
- NLRP12 (NLR family pyrin domain containing 12)
- CTSH (cathepsin H)
- MAPK9 (mitogen-activated protein kinase 9)
